REACTOME_SLC_MEDIATED_TRANSPORT_OF_ORGANIC_CATIONS
Mus musculus, MSigDB 2026.2.Mm, Reactome pathways

SLC-mediated transport of organic cations

Exact source: R-MMU-549127

Members (12):
Slc14a1, Slc14a2, Slc22a1, Slc22a15, Slc22a16, Slc22a18, Slc22a2, Slc22a3, Slc22a4, Slc22a5, Slc25a26, Slc47a1
